microRNA set: WP2018 RANKL RANK Signaling Pathway
Species: Homo sapiens
Database: miEAA, miRWalk Pathways mature

microRNAs (133):
hsa-miR-497-5p hsa-miR-98-5p hsa-miR-215-5p hsa-miR-21-5p hsa-miR-200a-3p hsa-miR-302a-3p hsa-miR-335-5p hsa-miR-23b-3p hsa-miR-195-5p hsa-miR-193b-3p hsa-miR-106b-5p hsa-let-7c-5p hsa-miR-28-5p hsa-miR-125b-5p hsa-miR-30a-5p hsa-miR-146a-5p hsa-miR-126-3p hsa-miR-133a-3p hsa-miR-99b-5p hsa-miR-324-5p hsa-miR-615-3p hsa-miR-34a-5p hsa-miR-122-5p hsa-miR-149-3p hsa-miR-125a-5p
hsa-miR-144-3p hsa-miR-101-3p hsa-miR-423-5p hsa-let-7e-5p hsa-miR-1-3p hsa-miR-9-5p hsa-miR-30e-3p hsa-miR-375-3p hsa-miR-15a-5p hsa-miR-92a-3p hsa-miR-224-5p hsa-miR-17-3p hsa-miR-769-5p hsa-miR-182-5p hsa-miR-424-5p hsa-let-7b-5p hsa-miR-608 hsa-miR-483-5p hsa-miR-181b-5p hsa-miR-100-5p hsa-miR-214-3p hsa-miR-193a-3p hsa-miR-302d-3p hsa-miR-194-5p hsa-miR-421
hsa-miR-17-5p hsa-miR-484 hsa-let-7f-5p hsa-miR-373-3p hsa-miR-320b hsa-miR-222-3p hsa-miR-423-3p hsa-miR-29b-3p hsa-miR-99a-5p hsa-miR-20a-5p hsa-miR-30c-5p hsa-miR-15b-5p hsa-miR-10a-5p hsa-miR-140-3p hsa-miR-16-5p hsa-miR-708-5p hsa-miR-766-3p hsa-miR-216a-5p hsa-miR-29a-3p hsa-miR-149-5p hsa-miR-331-3p hsa-miR-7-5p hsa-miR-124-3p hsa-miR-296-3p hsa-miR-139-5p
hsa-miR-302b-3p hsa-miR-138-5p hsa-miR-1226-5p hsa-miR-205-5p hsa-miR-199a-3p hsa-miR-137-3p hsa-miR-30d-5p hsa-miR-652-3p hsa-miR-93-5p hsa-miR-1256 hsa-miR-376a-3p hsa-miR-451a hsa-miR-142-3p hsa-miR-96-5p hsa-miR-221-3p hsa-miR-93-3p hsa-miR-569 hsa-miR-302c-3p hsa-miR-330-3p hsa-miR-141-3p hsa-miR-146b-5p hsa-miR-18a-5p hsa-miR-24-3p hsa-miR-143-3p hsa-miR-744-5p
hsa-let-7a-5p hsa-miR-200c-3p hsa-miR-877-3p hsa-miR-1296-5p hsa-miR-145-5p hsa-miR-218-5p hsa-miR-26b-5p hsa-miR-99b-3p hsa-miR-31-5p hsa-miR-27b-3p hsa-miR-185-5p hsa-miR-210-3p hsa-miR-103a-3p hsa-miR-342-3p hsa-miR-30e-5p hsa-miR-744-3p hsa-miR-33a-5p hsa-miR-877-5p hsa-miR-192-5p hsa-miR-92b-3p hsa-miR-151a-3p hsa-miR-128-3p hsa-miR-378a-3p hsa-miR-1914-3p hsa-miR-199a-5p
hsa-miR-320a-3p hsa-miR-184 hsa-miR-196a-5p hsa-miR-29c-3p hsa-miR-223-3p hsa-miR-425-5p hsa-miR-181a-5p hsa-miR-155-5p
